Myotis yanbarensis: curated Gene Ontology annotations
Source: UniProt-GOA
Evidence codes: ISS sequence or structural similarity

mitochondrial inner membrane (cellular component, GO:0005743)
- MT-CYB (Cytochrome b): located in, ISS
